# protein insertion into membrane

Organism: Mus musculus
Source: Gene Ontology annotations
Aspect: biological process
Evidence codes: IBA biological aspect of ancestor; IEA electronic annotation; IMP mutant phenotype; ISO sequence orthology

The process that results in the incorporation of a protein into a biological membrane. Incorporation in this context means having some part or covalently attached group that is inserted into the the hydrophobic region of one or both bilayers.

Genes annotated directly (7):
- Rtp1 (receptor transporter protein 1): involved in, IBA; IEA; ISO
- Rtp2 (receptor transporter protein 2): involved in, IBA; IEA; ISO
- Rtp3 (receptor transporter protein 3): involved in, IBA
- Syt1 (synaptotagmin I): involved in, ISO; IEA
- Reep1 (receptor accessory protein 1): involved in, ISO
- Rtp4 (receptor transporter protein 4): involved in, IBA
- Grin3b (glutamate receptor, ionotropic, NMDA3B): involved in, IMP PMID:14602821

Further genes annotated to more specific terms (49):
- Bag6 (BCL2-associated athanogene 6)
- Bax (BCL2-associated X protein)
- Bcs1l (BCS1 homolog, ubiquinol-cytochrome c reductase complex chaperone)
- Bid (BH3 interacting domain death agonist)
- Caml (calcium modulating ligand)
- Ccdc47 (coiled-coil domain containing 47)
- Cox18 (cytochrome c oxidase assembly protein 18)
- Emc1 (ER membrane protein complex subunit 1)
- Emc10 (ER membrane protein complex subunit 10)
- Emc2 (ER membrane protein complex subunit 2)
- Emc3 (ER membrane protein complex subunit 3)
- Emc4 (ER membrane protein complex subunit 4)
- Emc6 (ER membrane protein complex subunit 6)
- Emc7 (ER membrane protein complex subunit 7)
- Emc8 (ER membrane protein complex subunit 8)
- Emc9 (ER membrane protein complex subunit 9)
- Get1 (guided entry of tail-anchored proteins factor 1)
- Get3 (guided entry of tail-anchored proteins factor 3, ATPase)
- Get4 (golgi to ER traffic protein 4)
- Maip1 (matrix AAA peptidase interacting protein 1)
- Mal (myelin and lymphocyte protein, T cell differentiation protein)
- Mmgt1 (membrane magnesium transporter 1)
- Mmgt2 (membrane magnesium transporter 2)
- Moap1 (modulator of apoptosis 1)
- Mtch1 (mitochondrial carrier 1)
- Mtch2 (mitochondrial carrier 2)
- Mtx1 (metaxin 1)
- Mtx2 (metaxin 2)
- Mtx3 (metaxin 3)
- Ncln (nicalin)
- Nomo1 (nodal modulator 1)
- Oxa1l (oxidase assembly 1-like)
- Pick1 (protein interacting with C kinase 1)
- Rab5if (RAB5 interacting factor)
- Samm50 (SAMM50 sorting and assembly machinery component)
- Sec61a1 (SEC61 translocon subunit alpha 1)
- Sgta (small glutamine-rich tetratricopeptide repeat (TPR)-containing, alpha)
- Tmco1 (transmembrane and coiled-coil domains 1)
- Tmem126a (transmembrane protein 126A)
- Tmem147 (transmembrane protein 147)
- Tomm22 (translocase of outer mitochondrial membrane 22)
- Tomm40 (translocase of outer mitochondrial membrane 40)
- Tomm70a (translocase of outer mitochondrial membrane 70A)
- Tram1 (translocating chain-associating membrane protein 1)
- Tram1l1 (translocation associated membrane protein 1-like 1)
- Tram2 (translocating chain-associating membrane protein 2)
- Ubl4a (ubiquitin-like 4A)
- Wdr83os (WD repeat domain 83 opposite strand)
- Wnk1 (WNK lysine deficient protein kinase 1)

Identifier: GO:0051205
Synonyms: integral membrane protein localization; integral membrane protein positioning; membrane protein localization; membrane protein positioning; protein-membrane insertion
Parent terms: is a establishment of protein localization to membrane; part of intracellular protein localization; part of membrane organization
Child terms with annotated genes: protein insertion into ER membrane (30); protein insertion into mitochondrial membrane (17); protein insertion into plasma membrane (2)
